Organism: Homo sapiens
Source: Enrichr library Orphanet Augmented 2021
Set type: genes associated with a disease
Resource: http://www.orphadata.org/

Genes (105):
- ADAMTS12 (ADAM metallopeptidase with thrombospondin type 1 motif 12)
- ADAMTS2 (ADAM metallopeptidase with thrombospondin type 1 motif 2)
- ADAMTS7 (ADAM metallopeptidase with thrombospondin type 1 motif 7)
- ADAMTSL1 (ADAMTS like 1)
- ADGRA2 (adhesion G protein-coupled receptor A2)
- ANGPTL2 (angiopoietin like 2)
- ANTXR1 (ANTXR cell adhesion molecule 1)
- ARSI (arylsulfatase family member I)
- BGN (biglycan)
- BMP1 (bone morphogenetic protein 1)
- C1R (complement C1r)
- CALD1 (caldesmon 1)
- CALU (calumenin)
- CAVIN1 (caveolae associated protein 1)
- CCN1 (cellular communication network factor 1)
- CCN2 (cellular communication network factor 2)
- CCN4 (cellular communication network factor 4)
- CD151 (CD151 molecule (Raph blood group))
- COL12A1 (collagen type XII alpha 1 chain)
- COL16A1 (collagen type XVI alpha 1 chain)
- COL1A1 (collagen type I alpha 1 chain)
- COL1A2 (collagen type I alpha 2 chain)
- COL3A1 (collagen type III alpha 1 chain)
- COL4A1 (collagen type IV alpha 1 chain)
- COL4A2 (collagen type IV alpha 2 chain)
- COL5A1 (collagen type V alpha 1 chain)
- COL5A2 (collagen type V alpha 2 chain)
- COL6A1 (collagen type VI alpha 1 chain)
- COL6A2 (collagen type VI alpha 2 chain)
- COL6A3 (collagen type VI alpha 3 chain)
- CPZ (carboxypeptidase Z)
- CRTAP (cartilage associated protein)
- CSPG4 (chondroitin sulfate proteoglycan 4)
- CTHRC1 (collagen triple helix repeat containing 1)
- DDR2 (discoidin domain receptor tyrosine kinase 2)
- EDNRA (endothelin receptor type A)
- EFEMP2 (EGF-like fibulin extracellular matrix protein 2)
- EHD2 (EH domain containing 2)
- EMILIN1 (elastin microfibril interfacer 1)
- EXT2 (exostosin glycosyltransferase 2)
- FAM114A1 (family with sequence similarity 114 member A1)
- FAP (fibroblast activation protein alpha)
- FBN1 (fibrillin 1)
- FKBP10 (FKBP prolyl isomerase 10)
- FKBP9 (FKBP prolyl isomerase 9)
- FN1 (fibronectin 1)
- FSTL1 (follistatin like 1)
- GLT8D2 (glycosyltransferase 8 domain containing 2)
- GPX8 (glutathione peroxidase 8 (putative))
- HSPG2 (heparan sulfate proteoglycan 2)
- IGFBP6 (insulin like growth factor binding protein 6)
- KANK2 (KN motif and ankyrin repeat domains 2)
- KDELR2 (KDEL endoplasmic reticulum protein retention receptor 2)
- KDELR3 (KDEL endoplasmic reticulum protein retention receptor 3)
- KIRREL1 (kirre like nephrin family adhesion molecule 1)
- LAMB1 (laminin subunit beta 1)
- LAMB2 (laminin subunit beta 2)
- LAMC1 (laminin subunit gamma 1)
- LOX (lysyl oxidase)
- LOXL1 (lysyl oxidase like 1)
- LOXL2 (lysyl oxidase like 2)
- LRRC15 (leucine rich repeat containing 15)
- LTBP2 (latent transforming growth factor beta binding protein 2)
- LUM (lumican)
- MARVELD1 (MARVEL domain containing 1)
- MESD (mesoderm development LRP chaperone)
- MFAP2 (microfibril associated protein 2)
- MFGE8 (milk fat globule EGF and factor V/VIII domain containing)
- MMP14 (matrix metallopeptidase 14)
- MMP2 (matrix metallopeptidase 2)
- MRC2 (mannose receptor C-type 2)
- MRGPRF (MAS related GPR family member F)
- MXRA8 (matrix remodeling associated 8)
- NID2 (nidogen 2)
- NNMT (nicotinamide N-methyltransferase)
- OLFML3 (olfactomedin like 3)
- P3H1 (prolyl 3-hydroxylase 1)
- P3H3 (prolyl 3-hydroxylase 3)
- PARVA (parvin alpha)
- PCDH18 (protocadherin 18)
- PCOLCE (procollagen C-endopeptidase enhancer)
- PLOD1 (procollagen-lysine,2-oxoglutarate 5-dioxygenase 1)
- PLOD3 (procollagen-lysine,2-oxoglutarate 5-dioxygenase 3)
- POSTN (periostin)
- PPIB (peptidylprolyl isomerase B)
- PXDN (peroxidasin)
- RCN1 (reticulocalbin 1)
- RHBDF1 (rhomboid 5 homolog 1)
- SCARF2 (scavenger receptor class F member 2)
- SERPINE1 (serpin family E member 1)
- SERPINH1 (serpin family H member 1)
- SHC1 (SHC adaptor protein 1)
- SNAI2 (snail family transcriptional repressor 2)
- SRPX (sushi repeat containing protein X-linked)
- SRPX2 (sushi repeat containing protein X-linked 2)
- SSC5D (scavenger receptor cysteine rich family member with 5 domains)
- SYDE1 (synapse defective Rho GTPase activating protein 1)
- TAGLN (transgelin)
- TGFB1I1 (transforming growth factor beta 1 induced transcript 1)
- THBS2 (thrombospondin 2)
- TPM2 (tropomyosin 2)
- TRAM2 (translocation associated membrane protein 2)
- TSPAN4 (tetraspanin 4)
- TWIST2 (twist family bHLH transcription factor 2)
- VASN (vasorin)

Gene list: Osteogenesis imperfecta type 2 ORPHA:216804
